Organism: Homo sapiens
Source: miEAA, GO Annotations indirect mature

microRNAs (101):
hsa-let-7c-5p, hsa-miR-124-3p, hsa-miR-129-5p, hsa-miR-143-3p, hsa-miR-155-5p, hsa-miR-16-5p, hsa-miR-181a-5p, hsa-miR-197-3p, hsa-miR-204-5p, hsa-miR-211-5p, hsa-miR-2115-5p, hsa-miR-216a-5p, hsa-miR-2276-5p, hsa-miR-24-3p, hsa-miR-26a-5p, hsa-miR-26b-5p, hsa-miR-29b-1-5p, hsa-miR-3120-5p, hsa-miR-3143, hsa-miR-3163, hsa-miR-3187-3p, hsa-miR-324-5p, hsa-miR-34a-5p, hsa-miR-3613-3p, hsa-miR-3664-5p,
hsa-miR-3667-5p, hsa-miR-371a-5p, hsa-miR-371b-5p, hsa-miR-372-5p, hsa-miR-373-5p, hsa-miR-383-3p, hsa-miR-3938, hsa-miR-3977, hsa-miR-411-5p, hsa-miR-4277, hsa-miR-4284, hsa-miR-4289, hsa-miR-4425, hsa-miR-4432, hsa-miR-4435, hsa-miR-4474-3p, hsa-miR-4486, hsa-miR-450b-3p, hsa-miR-451b, hsa-miR-4522, hsa-miR-4524a-3p, hsa-miR-4524b-3p, hsa-miR-4649-5p, hsa-miR-4652-3p, hsa-miR-4668-3p,
hsa-miR-4668-5p, hsa-miR-4696, hsa-miR-4701-5p, hsa-miR-4708-5p, hsa-miR-4743-3p, hsa-miR-4755-3p, hsa-miR-4770, hsa-miR-508-5p, hsa-miR-5089-5p, hsa-miR-516a-3p, hsa-miR-516b-3p, hsa-miR-543, hsa-miR-548e-5p, hsa-miR-548s, hsa-miR-5701, hsa-miR-584-3p, hsa-miR-588, hsa-miR-6088, hsa-miR-616-5p, hsa-miR-6501-3p, hsa-miR-6510-3p, hsa-miR-6512-3p, hsa-miR-6513-5p, hsa-miR-661, hsa-miR-6720-5p,
hsa-miR-6724-5p, hsa-miR-6728-5p, hsa-miR-6729-5p, hsa-miR-6758-3p, hsa-miR-6764-3p, hsa-miR-6773-5p, hsa-miR-6781-5p, hsa-miR-6817-3p, hsa-miR-6823-5p, hsa-miR-6824-3p, hsa-miR-6832-3p, hsa-miR-6832-5p, hsa-miR-6849-3p, hsa-miR-6873-3p, hsa-miR-6877-5p, hsa-miR-6888-3p, hsa-miR-6895-3p, hsa-miR-7108-5p, hsa-miR-7110-3p, hsa-miR-7162-5p, hsa-miR-766-3p, hsa-miR-769-3p, hsa-miR-7977, hsa-miR-8055, hsa-miR-939-3p,
hsa-miR-95-5p

microRNA set: N-terminal protein amino acid modification (GO:0031365)
